Organism: Candida tropicalis MYA-3404
Source: Gene Ontology annotations
Aspect: cellular component
Evidence codes: IEA electronic annotation

Genes annotated directly (1):
- CTRG_05036 (uncharacterized protein): located in, IEA

GO term: vacuole-mitochondrion membrane contact site
A zone of apposition between the vacuolar membrane and the mitochondrial outer membrane, important for transfer of lipids between the two organelles.
Identifier: GO:1990816
Synonyms: vacuole and mitochondria patch; vCLAMP
Parent terms: is a organelle membrane contact site
